Organism: Homo sapiens
Source: Probes & Drugs

Targets (4):
- NR1H4 (nuclear receptor subfamily 1 group H member 4): agonist
- F2 (coagulation factor II, thrombin): biochemical pActivity 5.04
- DPP4 (dipeptidyl peptidase 4): biochemical pActivity 4.54
- POLB (DNA polymerase beta): biochemical pActivity 4.58

Compound: BETA-SITOSTEROL
